PDE4B
Homo sapiens, miEAA, miRTarBase mature

microRNAs (5):
- hsa-miR-26a-5p
- hsa-miR-26b-5p
- hsa-miR-330-5p
- hsa-miR-34a-3p
- hsa-miR-374a-5p
